Organism: Homo sapiens
Source: miEAA, miRTarBase mature

microRNAs (33):
- hsa-miR-335-5p
- hsa-miR-181d-5p
- hsa-miR-1236-5p
- hsa-miR-218-5p
- hsa-miR-191-5p
- hsa-miR-4720-3p
- hsa-miR-330-3p
- hsa-miR-6818-5p
- hsa-miR-1-3p
- hsa-miR-636
- hsa-miR-16-5p
- hsa-miR-5197-3p
- hsa-miR-6838-5p
- hsa-miR-15b-5p
- hsa-miR-4804-3p
- hsa-miR-6867-5p
- hsa-miR-4693-3p
- hsa-miR-5586-3p
- hsa-miR-181b-5p
- hsa-miR-20a-5p
- hsa-miR-23b-3p
- hsa-miR-195-5p
- hsa-miR-15a-5p
- hsa-miR-922
- hsa-miR-181a-5p
- hsa-miR-3659
- hsa-miR-93-5p
- hsa-miR-574-5p
- hsa-miR-6790-5p
- hsa-miR-424-5p
- hsa-miR-4658
- hsa-miR-181c-5p
- hsa-miR-497-5p

microRNA set: CCDC88C
